Organism: Homo sapiens
Source: Rat Genome Database disease ontology annotations
Evidence codes: IAGP association of genotype and phenotype

Genes annotated directly (1):
- PRKAR1B (protein kinase cAMP-dependent type I regulatory subunit beta): IAGP from ClinVar; IAGP from OMIM; IAGP from ClinVar PMID:25741868; 1 more

Disease: MARBACH-SCHAAF NEURODEVELOPMENTAL SYNDROME
This disease is characterized by global developmental delay with speech delay and behavioral abnormalities, including autism spectrum disorder and ADHD. Affected individuals also show movement disorders, such as dyspraxia and apraxia.
Identifier: DOID:9003241
Synonyms: MASNS; PRKAR1B-related condition
Parent terms: is a Neurodevelopmental Disorders
